phosphatidylinositol 3-kinase complex, class III
Xenopus tropicalis, Gene Ontology annotations

A phosphatidylinositol 3-kinase complex that contains a catalytic class III phosphoinositide 3-kinase (PI3K) subunit bound to a regulatory (adaptor) subunit. Additional adaptor proteins may be present. Class III PI3Ks have a substrate specificity restricted to phosphatidylinositol (PI).

Identifier: GO:0035032
Synonyms: class III PI3K complex; phosphoinositide 3-kinase complex, class III
Parent terms: is a phosphatidylinositol 3-kinase complex
Child terms with annotated genes: phosphatidylinositol 3-kinase complex, class III, type I (3); phosphatidylinositol 3-kinase complex, class III, type II (3)
Aspect: cellular component
Evidence codes: IBA biological aspect of ancestor; IEA electronic annotation

Genes annotated directly (2):
- atg14 (autophagy related 14): part of, IBA
- pik3r4 (phosphoinositide-3-kinase regulatory subunit 4): part of, IEA

Further genes annotated to more specific terms (2):
becn1, pik3c3
